# receptor-mediated endocytosis of virus by host cell

Organism: Rattus norvegicus
Source: Gene Ontology annotations
Aspect: biological process
Evidence codes: IEA electronic annotation; ISO sequence orthology

Any receptor-mediated endocytosis that is involved in the uptake of a virus into a host cell; successive instances of virus endocytosis result in the accumulation of virus particles within the cell.

Genes annotated directly (3):
- Eps15 (epidermal growth factor receptor pathway substrate 15): involved in, IEA; ISO
- Kiaa0319l (KIAA0319 like): acts upstream of or within, ISO
- Tpcn2 (two pore segment channel 2): involved in, IEA

Genes annotated directly: involved in, ISO (5):
- Cav1 (caveolin 1)
- Ctsl (cathepsin L)
- Cav2 (caveolin 2)
- Bacc1 (BPTF associated chromatin complex component 1)
- Rnasek (ribonuclease K)

Further genes annotated to more specific terms (1):
- Siglec1 (sialic acid binding Ig like lectin 1)

Identifier: GO:0019065
Synonyms: receptor mediated endocytosis by host of virus particle; receptor mediated endocytosis of virus by host; receptor mediated endocytosis of virus particle by host; receptor-mediated endocytosis of virus by host; viral receptor mediated endocytosis; virus receptor-mediated endocytosis by host
Parent terms: is a receptor-mediated endocytosis; is a endocytosis involved in viral entry into host cell; part of symbiont entry into host cell
Child terms with annotated genes: clathrin-dependent endocytosis of virus by host cell (1)
